microRNA set: GO0032190 acrosin binding
Species: Homo sapiens
Database: miEAA, miRWalk GO mature

microRNAs (1):
hsa-miR-7-5p
